# increased liver iron level

Organism: Rattus norvegicus
Source: Rat Genome Database, Mammalian Phenotype annotations

increase in the amount of iron present in the liver tissue

Genes whose perturbation gives this phenotype (1):
- Cp (ceruloplasmin): PMID:31560858

Identifier: MP:0008807
Synonyms: increased hepatic iron level; increased hepatic iron load; increased liver iron load; liver iron deposits
Parent terms: is a abnormal liver iron level
